Set: Poisoning (part 1 of 3)
Species: Homo sapiens
Database: Harmonizome dataset CTD Gene-Disease Associations
Link: http://ctdbase.org/detail.go?type=disease&acc=MESH:D011041
Set type: disease
Association: gene-disease associations by manual literature curation
Measurement: association by literature curation

Genes (8597):
SLC22A2, XIRP1, ABCB1, PRKDC, EPO, GSK3B, HAND1, BCHE, CDKN2B, ALB, ACHE, CDKN2A, CSF3, CST3, CYP4F3, GCG, CAT, TNF, CASP3, BAX, JUN, FOS, IL6, MAPK1, CYP1A1,
HMOX1, IL1B, MAPK3, BCL2, TP53, IFNG, CDKN1A, NQO1, CXCL8, EGR1, CCND1, SOD1, SOD2, NOS2, GSR, PTGS2, ESR1, HSPA5, CYP1A2, DDIT3, CASP9, CCL2, NFE2L2, VEGFA, PARP1,
AHR, MYC, NFKB1, IGF1, NFKBIA, GADD45A, RELA, CYP2E1, ATF3, GSTM1, FAS, PPARG, GCLC, AR, CYCS, GSTP1, CYP1B1, BDNF, MAPK8, CASP8, CTNNB1, GPX1, AKT1, EGFR, ICAM1,
DUSP1, IL1A, SPP1, IL10, TGFB1, CREB1, IL2, HSPA1A, GFAP, LHB, GCLM, BCL2L1, CYP3A4, MMP9, CASP7, CCNB1, NR4A1, MMP2, MAPK14, HIF1A, CEBPB, EPHX1, APP, VCAM1, FN1,
MAPK9, TIMP1, NR3C1, FASN, SGK1, PCNA, HSPA8, STAT3, MCL1, IL4, PPARA, TH, COL1A1, SULT1A1, MDM2, CCL5, TXNIP, SQSTM1, HSPD1, JUNB, NEFH, CYP11A1, PON1, PMAIP1, IER3,
CLU, GLUL, TTR, PPP1R15A, MAPT, CASP1, GSTT1, SLC7A11, GSTA4, GJA1, MAFF, VIM, FSHB, CCNA2, DNMT1, CDH1, SREBF1, POR, SERPINE1, GAPDH, ATF4, GSTM2, DUSP6, NR4A2, CRYAB,
BNIP3, CCN2, CXCL1, TXNRD1, CXCL2, PGR, GDF15, DDIT4, TNFSF10, ABCC2, RRM2, CCN1, HMGCR, LEP, NOS3, PPARGC1A, CDK1, GSTM3, TJP1, STAR, ID2, HSPA1B, MAOA, EDN1, PRDX1,
MKI67, ALAS1, CCND2, TRIB3, ACTA2, ALDH1A1, ARG2, TOP2A, ODC1, HMGCS1, TLR4, INSIG1, GSTA2, ANXA5, CYP19A1, SCD, NEFL, RB1, GSTA1, GADD45B, MT1A, NUPR1, CTSD, MMP1, MT2A,
S100B, XBP1, RGS2, BIRC3, H2AX, PTEN, BIRC5, CTSB, CP, BTG2, GPX2, PRDX2, ACTB, STAT1, GPX3, PTK2, BBC3, MPO, ARNT, XDH, GSS, CCNG2, NGF, TFRC, ATP1A1,
CXCL10, IDI1, BCL2L11, HSPA9, CCNE1, CD36, HSP90AA1, ABCA1, TNFRSF10B, GRIN1, CCNB2, BMP4, TPM1, HSPA4, PKM, ESR2, PRKCA, CYP2B6, ATP5F1B, GSTA3, CPT1A, MSMO1, TGFB2, RND3, HSPB1,
CD14, HSP90B1, CNR1, PGK1, HSF1, CYP17A1, BID, COL1A2, ANGPTL4, TKT, LITAF, CCL3, UGT1A1, CTH, CDC25C, PLIN2, SP1, ALDOA, LPL, APAF1, ATM, MAP2K1, AGT, SCARB1, KLF6,
SLC2A1, CDK2, SOCS3, CSF2, SNCA, KDR, MMP13, ACLY, ZFAND2A, BAD, EGF, CXCL12, ABCC3, CCNE2, ARG1, ABCG2, PLA2G4A, LDHA, CHAC1, PER2, NR1I3, TAC1, TIMP3, CDC6, GPT,
UGT1A6, CDC20, GAP43, TF, CD44, NRP1, NR1I2, NDRG1, PRNP, TIMP2, STC2, SLC40A1, DIO2, FOSL1, SERPINB2, GOT1, PCK1, DNMT3B, G6PD, AIFM1, ACSL1, CDKN1B, DNAJB1, ALDH2, TNFAIP2,
SRXN1, SRC, ARRDC3, CCND3, FGF2, CASP6, SLC1A2, SOX4, SLC1A3, MAP3K8, MARCKS, ATF2, MAT2A, MAP2K6, OCLN, EGR2, DNAJB4, IFRD1, BAG1, IGFBP3, FABP3, MMP3, G6PC1, FABP5, NDC80,
APOE, CFLAR, TNFRSF1A, MBP, RHOB, GRIN2B, CALR, PLPP3, FOSL2, DRD2, IGFBP1, TRIP13, ANXA1, TK1, FLT1, CASP4, TNFAIP3, POMC, FOSB, IL12B, SESN2, CAV1, IGF1R, KLHL24, RAF1,
CYBA, UCP2, NPM1, CYBB, GADD45G, NOX4, CITED2, PRDX6, ASS1, STAT2, EMP1, PLCB1, HHEX, ACSL4, F3, THRA, GRIN2A, ZFP36, MAP1LC3B, GPX4, GNAI2, PRKCD, LRRFIP1, CRH, PHLDA1,
POU5F1, FASLG, KLF9, GCH1, NRG1, MVP, HSPA2, PLK2, PNRC1, EPAS1, RND1, RAD51, PRKCB, NOS1, EDNRB, SLC1A4, BTG1, HES1, NFIL3, SAT1, BAK1, FDFT1, FOXO1, PHGDH, SLC30A1,
KLF10, EIF4EBP1, SQLE, ID3, IL18, MCM4, NFKB2, LOX, AREG, ELK1, PHLDA3, RRAD, DNAJB9, LDLR, INS, DRAM1, CYP7A1, WEE1, IKBKB, AHCY, TIPARP, ENO1, TTK, ASNS, AURKA,
CD86, TPI1, COL2A1, MGLL, IRS1, NTF3, CEBPD, KIF20A, CRP, PDCD5, TNFRSF12A, AURKB, TSC22D1, CDKN3, TSPO, MGST1, F2R, PRLR, HMBS, CD40, AFP, SLC16A1, CCNA1, ETS1, GPNMB,
CASP12, PDIA3, NPC2, EHHADH, DKK1, NREP, ASPM, GLS, NDUFV2, ENPP2, CKB, SOD3, FABP4, PRL, GAD1, RXRA, ELOVL6, PLAT, APOA1, FOXO3, CYP2C9, SNAI1, HBB, RFC3, IL1R1,
EEF1A1, PDK4, CDK4, SESN1, AGO2, NCF2, PMP22, TUBA4A, NEDD9, PDK1, UCHL1, CDKN2C, MT-CO1, BCAT1, FTH1, TGM2, P4HA1, PSME4, CXCR4, GCNT2, CREBBP, BRCA2, DPP4, MAP2K2, RELB,
UGCG, GAL, CAMK2D, PLD1, PIK3R1, YWHAE, ACO2, DNAJA1, PDGFRB, NINJ1, CDH2, HSPE1, A2M, IGF2, TNFAIP6, PCK2, ABCC4, SRSF1, DHCR24, SLC11A2, ITGAV, XRCC1, EGR3, WNT5A, FYN,
CEBPA, CYP3A5, GHR, HAMP, TMPO, NFE2L3, CHEK2, PENK, ENC1, STMN1, BRCA1, SRSF3, TNFRSF11B, TAP1, NES, RPSA, ACSL3, COX5A, EBP, BHMT, BMP2, ANXA2, SPTBN1, ALPL, ATP5PD,
CKS2, GSTT2, SOCS2, KLF4, PDLIM7, PSME1, KRT18, CYP2D6, G0S2, CALM1, NCF1, MFGE8, THRB, GSTO1, IDH1, DNMT3A, APOB, MXD1, NCAM1, MAP2K3, HOMER1, BUB1, ECH1, CCNG1, AK1,
NSDHL, TIA1, AK3, ITPR1, HNRNPA2B1, GSTK1, PNPLA2, PSAT1, MT3, IL12A, ERBB2, E2F1, NAMPT, DHCR7, TXN, ID1, PPARD, CES2, ARHGDIA, EFNA1, EIF2A, ABHD4, LCN2, ITGB8, TRIM24,
ENO2, XIAP, CASP2, EIF2AK3, STIP1, PDIA4, NFIB, PTGS1, ITGAM, PIM1, NOTCH1, HSP90AB1, CFB, RBBP4, TRIB1, FABP7, EOMES, FGF1, TLR6, GM2A, INHBA, PHB1, IFIT3, COL3A1, HK2,
KLF5, FBXO5, ABCC1, UGDH, TGFB3, S100A8, CYP2C19, CCL4, NEK2, ITGB1, CBS, COMT, PEBP1, DFFA, CTSL, SMAD3, RORA, S100A4, PTX3, HELLS, TGIF1, IL11, ABCG1, CDC25A, SLC20A1,
EP300, ZMYND8, CREBRF, ALAD, RSAD2, HDAC1, HSD3B2, TSHB, LIMA1, EIF4G1, EZR, PTK2B, NIF3L1, HMGB2, BHLHE40, ADORA2A, GEM, GATA6, PSMD12, JAK2, RHOC, ERCC1, SELENOP, TSC22D3, SLC3A2,
ACACA, FABP1, PDGFA, CHAT, FKBP4, HIPK2, STX3, SERTAD1, CD47, KEAP1, PLAUR, GUSB, CCNF, DLGAP5, GMNN, JUND, CX3CL1, PTP4A1, LGALS1, UBE2C, MAPK11, TRAF4, CDK6, NEFM, IFIT1,
NFYA, CPNE8, NRN1, LMNA, FDPS, MCM6, ADIPOQ, IFIT2, AK4, PARK7, CCL20, KRT8, EIF2S1, HSD17B1, EIF3A, ATP7A, EIF5A, GUCY1A1, ACOX1, FBXO32, PIK3CA, ABHD6, CDKN1C, ALDOB, IL5,
MAP1B, CD59, TCF19, FDXR, BCL6, TRPV1, PTTG1, RUNX2, BNIP3L, HERPUD1, EEF2K, TLR3, ACSL5, OPRM1, LY96, PDHB, GSK3A, EIF3B, MAP4K4, TPP1, UNG, CA2, RPL37, TAGLN, AQP1,
CDCA3, LEF1, DRD1, ME1, HMGCS2, TUBA1A, PABPC1, BLVRB, IGFBP2, EPHX2, CLK1, NUF2, CD63, ACAA2, TPM3, PLCG1, VCL, S100A6, TLR1, SKP2, NR4A3, HRAS, NTRK2, HNF4A, PDE4B,
MX1, SYP, RGS16, SLC2A5, SHB, DHFR, TGFA, GDNF, GLDC, SRGN, EHBP1, MTHFD2, NT5E, ADORA1, JMJD6, MALAT1, ORM1, THBD, COL4A1, TFF1, TLR2, SLC29A1, ATP5F1A, CSTB, LCAT,
ASPA, PPM1D, PLAU, MIF, RPL5, PPM1A, F11R, ATRX, KIF23, HPRT1, PAPOLA, GRN, HGF, PTPRD, SLC39A14, DUSP10, COL18A1, SFN, ACAT2, EIF5, CAMK2A, MMP12, CSF1, TYMS, MAP4,
ANP32E, LMO7, ZFP36L1, BAG3, GPI, PEX3, HBEGF, BCL3, KIF1B, NUCLEOLIN, JAK1, SLC7A5, FBXO30, ABHD2, IQGAP2, VWF, RRM1, UBC, TCF4, ACTG1, ACOX2, IVNS1ABP, CYB5B, TGFBR2, ADRB2,
EEF2, LNPEP, RBM25, CSRNP1, TUBB, DGAT2, CPT2, PSEN1, SDC4, CXCL3, CCR5, ATP2A2, IER5, PPA2, INSR, CBX5, FZD1, LAMP3, CTSC, FGF9, XPA, RASD1, PRKCE, TRA2A, TUFM,
LMNB1, PRKCZ, ITGB2, FGFR1, ENO3, SC5D, PHLDA2, HMGA1, TGFBR3, MCM10, FGG, MAOB, FLRT3, ARC, TNC, APOC1, CSNK1A1, ELF3, SPC25, PGD, FKBP5, HSD11B2, MET, APEH, NFKBIB,
THRSP, MT1G, TOB1, DLD, COQ8A, AKR1C1, MT1X, CD9, ADM, GLIPR1, MKNK2, NDUFS1, ATP2B4, HTRA2, ETS2, CIRBP, ALCAM, SLC16A3, IL7, IGFBP4, ATF6, ABCC5, ALDOC, CES1, SLC2A2,
DUSP4, DUSP5, PLG, PRIM1, ACTG2, PGF, GSN, TARDBP, ARHGEF3, BCL2A1, IGFBP5, APOA4, OPTN, NID1, PGM1, KAT2B, HIGD1A, PSRC1, IVD, FOXA2, BCL10, CCNL1, ACO1, IRS2, SPARC,
ACTA1, GH1, EEF1D, H1-10, ABCD3, CLDN1, STAU2, SLC35D1, COX5B, ANKRD12, GJB1, SERPINH1, MCM3, B2M, LSS, CSNK2A1, CD69, KITLG, ISG15, PPP3CB, ACBD3, TFDP2, SHMT1, ESD, MCM2,
CDC42, ERN1, JDP2, MVD, GATA4, BMAL1, SLC6A8, ZMAT3, GABRG2, PDCD4, CEL, WSB1, SLC25A37, PFKFB4, RABGAP1L, PRKAB1, SMARCA2, ACADM, CD74, MSH6, HSD11B1, SYNCRIP, KRT17, MAP3K5, CYP51A1,
CHCHD10, RBM12, PDK2, AXIN2, HBP1, GRIA3, MGST2, NR2F2, DPYSL3, GABRA1, HNRNPD, VAMP4, RNF213, SMC6, BUB1B, HSPB8, TUBB3, TXNL1, SLC27A1, ZFP36L2, MX2, CROT, HSPA1L, APOD, AMPD3,
SRD5A1, FADD, ARHGAP5, MMP14, HSD3B1, SLC2A3, GAB1, PPP3R1, PPP1CA, ALDH9A1, CENPE, CYP7B1, VLDLR, DDC, HSD17B10, RPS6KA1, SRSF2, SORT1, MAP2, S100A10, SMAD7, PFKFB3, DIO1, AQP3, IREB2,
RIOK3, CTTN, COTL1, TNS3, CCPG1, FNBP1, CLDN2, RANBP1, PFKP, IKBKG, SETMAR, TUBB6, RHOA, THBS1, RIN2, UHRF1, IER5L, CENPF, RAD50, NME7, IGFBP7, AK2, BACH1, VASP, SELENBP1,
KNG1, GSDME, RPS27, RPL7, EIF4G2, DTL, NCAPH, AKT2, PDIA6, PRKAB2, AVP, FOXP1, TNS1, SLC18A2, HNRNPK, CD55, MXI1, AGRN, DHRS2, HAL, HOXB9, SMAD2, CD80, F2, VNN1,
HADHA, EXO1, BECN1, BIRC2, PEA15, VPS13A, FCHSD2, CCL7, RRAGC, KAT6B, CDCA2, PROCR, BARD1, NOLC1, RASSF1, GSTM4, FZD7, OGA, MAP3K7, RBBP6, CHEK1, IL33R, MEF2C, CKM, MYH10,
BRIP1, SLC4A7, RAB8B, GPR137B, LDHB, KIT, PNPLA8, PBX1, H2BC21, RPS6KA5, TM4SF1, MGP, NAT1, UBE2J1, DIDO1, BBS4, PPP3CA, ZWINT, MCM7, PROM1, TGFBR1, C3, RPS6, SORBS1, GPC1,
ERO1A, RFC5, DDB2, ANKRD37, SGMS1, TTC3, KCNJ2, ATP5MC1, HNRNPR, RAD51AP1, LATS2, TAF1D, LHCGR, E2F8, DAPK1, HADH, SIRT1, SMOX, EFNB2, FMO5, MTOR, VDAC1, HNRNPDL, CTPS2, FNTA,
DNPEP, PRMT3, CREBZF, CHI3L1, PSMB10, RPS27L, SLC7A1, SERPINF1, CPEB2, UBE2L3, TANK, RNPEP, MSH2, LTF, GGT1, CFD, MYCN, DBI, GBP2, AKR1C3, HSD17B4, SCD5, SLC6A6, NFIA, CTNNA1,
RAMP2, MSN, PDLIM1, H2AC6, CELF2, RAD23B, OGG1, RGS4, GLRX, CBX4, CAPZB, TSEN2, CBR1, RASL11B, SSR3, MEST, SPC24, SUCLG2, ITGB3, ATP1B1, MCM5, PNP, NFAT5, SLC25A20, NOL3,
AQP9, PFKL, KRT19, HMGB1, H1-2, GPAM, NEDD4L, MYL9, AHNAK, MIR21, SELE, PSMB7, DST, PSMD1, CCT2, PIGA, IRF9, GOT2, DES, RARA, THY1, MAFG, TNFRSF9, OSGIN1, TMEM50B,
NUP98, PFAS, HSPBAP1, GULP1, DDX5, APRT, ARRB1, TOMM20, DAXX, UBE2B, EFNB1, AHSG, SLC25A25, RRM2B, TUBB2B, SPRY2, PLK1, CXCL5, NME1, NUDCD1, PPP1R18, PDP2, UPF3B, CDCA8, CEBPG,
SORD, SREBF2, RTN4, RBL1, GCK, NGFR, SLC1A1, AKR1B1, FUS, CALD1, KIF15, ASPH, CSRP2, FXYD5, NABP1, SET, SPARCL1, POLE2, TERT, IFNB1, CFTR, LARP1B, FAM110B, PRICKLE2, PHF14,
BCL11B, USP15, ABTB2, PELO, FNTB, SEC62, PPL, MDK, ATG5, NR1D2, CENPA, LRP8, ARNT2, CACYBP, IMPA2, HSDL2, EGLN3, AOC2, SLC22A7, SLC6A3, ADK, LIF, CDC42EP3, LPXN, LRBA,
DPP3, SEC61A1, BIN1, POLA2, ST13, GLI2, DDX17, S100A9, GPR19, WASF2, DUT, NR2F1, AQP4, FADS3, MDM4, LRG1, TNNC1, PSMD8, GALNT1, NRGN, NPL, TENT5A, COX8A, CKAP2, GNB1,
ISG20, SRM, PIK3CD, IL1R2, SNHG12, SETD6, AKAP12, SCAF11, EIF1AX, ANXA11, SNU13, PTGR1, MYLK, GCHFR, SYNE1, CH25H, DLG1, PER3, SCARB2, SOX18, PSMB8, EPHA2, NOX1, HADHB, POLA1,
ANLN, ACE, ITGA5, MGST3, CTNND1, CLDN4, ZBTB10, CAPN1, YPEL5, FAAH, P4HB, NUSAP1, NPY, PAM, PSMA2, RPS6KA3, SLC6A9, NFKBIZ, PER1, CYP4A11, IFI30, BASP1, ELL2, EIF1, IRAK2,
SLC25A1, CALCA, FZD8, MYL6, METRNL, HECA, HSPH1, RPS6KB1, POLR3B, GNPTAB, NAPG, MYEF2, NUP153, GABRD, ABHD5, KIF18A, GALM, DYRK2, MACF1, RHOBTB1, PSMB4, PVR, CDT1, UBE2T, SLIT2,
SLC39A10, CDK5, ALDH3A1, SLC38A2, SLC5A5, PON2, ADA, ALDH1B1, PSAP, ACADVL, TNFSF9, POSTN, PSMC5, SRSF7, MYO6, SEC14L2, EPSTI1, SLC39A7, NT5DC2, FST, PCDH7, RET, PTGES, TAGLN2, CYB5A,
AAMDC, FRS2, RGN, HTATIP2, IL33, ADH1A, NFIX, KLHDC3, MED17, TMEM177, CFL1, SOS1, ITSN1, HILPDA, WDHD1, FZD5, PPRC1, SLC41A2, PHIP, TP53I3, NBN, COL12A1, HNRNPH1, RAC2, PRODH,
NHERF1, PPAN, ATP5ME, EXOSC4, GRIK5, ATP8A1, PTGDS, CALM3, ISYNA1, TES, EIF4A2, SORL1, RELN, RAC1, FUBP1, SSR1, EXOSC2, ARRDC2, NSF, PITPNB, AHSA2P, CLASP2, MTHFD2L, STX12, SLC22A5,
N4BP2L2, CD58, OGFRL1, ARIH1, TNRC6A, REV1, GEMIN4, ATG12, ARL5B, CSDE1, ALDH3A2, TXN2, ECE1, MAPK10, ALDH1A3, TPM4, PML, GRIA1, BAMBI, LOXL2, EIF4A1, LY6E, SH3KBP1, COX6A2, LSR,
MAPK12, ARHGAP11A, SPRY4, TRIM16, FADS1, DDAH1, GPD2, RNASE4, USP18, ROCK2, CDCA5, MAFK, SIK1, SOX2, ALOX5, ATP5F1C, RAPGEF2, FADS2, DLG4, ST8SIA4, MT-CYB, PTGER4, SOX9, IRF1, HDAC7,
LACTB, ABAT, ATF5, EFHD1, H4C3, ATP5F1D, HACL1, UGP2, RHOQ, COX7C, RSRP1, RCAN2, CDH11, H3-3B, PAFAH1B1, ITIH3, KIF20B, IFITM1, GINS2, SMC2, MME, VEGFC, EIF4E, PPIA, GPD1,
SHC1, EFCAB7, CREM, CCR2, USP14, SCPEP1, KNSTRN, CPT1B, NFE2L1, ERBB3, IL17RB, GTF2H1, KLF7, MYBBP1A, IRX3, GCAT, XRCC3, OGT, EDNRA, MELK, PA2G4, POLD1, IDH2, DECR1, GNL3L,
GLRX2, ARIH2, PHKG2, EIF5B, STRIP2, ABCB10, TNFRSF1B, BCLAF1, ACKR3, CXCL11, ITGA7, GART, PLAAT3, DDR1, HSPA4L, CISH, LGALS3, HAVCR1, PSMD11, NDUFB2, FNBP1L, CD70, RPS5, C1QB, NDRG2,
DNAJC3, NR1D1, NR1H3, KLHL14, CNKSR2, TM7SF3, HNRNPU, TM7SF2, MAPK13, PSMC6, E2F7, RPS2, SIPA1L2, UFM1, PGP, IL1RN, CYP4B1, PUS1, NUP88, COMTD1, PMS1, LPP, CHRNE, GPX7, NR5A1,
LMCD1, IER2, HP, RBP1, DSP, GNA13, SLC7A7, GPRC5A, STEAP4, RAB14, KDELR3, E2F3, SLC27A2, RACGAP1, ITGB5, SFRP2, ERCC4, MT1E, SHH, KYNU, AKAP9, TNFRSF19, GNRH1, NACA, STAMBPL1,
SLC27A4, UBR4, NAGK, PPP4R3B, LAMTOR2, MAP2K7, OSBPL1A, RIT1, IFT70B, NDUFA12, MRTO4, GPT2, MPI, CRIP2, CSNK1D, NCBP1, SPSB1, SLC25A5, SULF2, STC1, HNF1A, SERPING1, AGER, KPNA2, AOX1,
NUCKS1, NCOA7, RPL37A, NOP58, CYP2J2, EIF3C, MMP11, CENPI, ABCA5, POLQ, ADRM1, NDUFA5, NAB1, ACSL6, DUSP2, PSMB9, CAMK2B, MTTP, FBN1, CTSK, RXRB, SPART, MIR22HG, GFM1, KPNA1,
UCHL5, PLPPR1, PCBP1, PBK, GPER1, PTPN1, ACADL, GRIN2C, HAS2, ERRFI1, INSIG2, C1QA, DKC1, PIK3R3, TOP2B, DNAJA2, DBN1, DLAT, RPLP0, LIPG, MT-ND2, SH3BGR, KLHL28, SNRPE, FTL,
RAB27B, RRP8, GNB2, PAX8, MAPRE1, CBR3, MYB, PTPN11, GAMT, MAP2K4, PLK3, EEIG1, SP100, ATP6V1C1, USPL1, ZCCHC2, FAABTP, COPE, PEPD, CS, OAT, EREG, EGR4, COX6C, HHIP,
CENPU, ATP1A3, VAMP8, MEX3B, NUP58, PDE4A, ITGA2, CGA, TACC3, APOA2, ANXA3, MGMT, NPPB, BOK, GPAT3, HYOU1, PRDX5, KPNB1, FBP1, ANXA4, GABRB2, CHRNB2, EAF1, MMACHC, MCOLN1,
FBXO2, FAR2, IKBIP, KCTD15, SLC25A36, CDH22, MANEA, NDC1, POLH, RGL1, MYCBP, GASK1B, PPP2R5C, TSPAN5, ALAS2, SERPINE2, S1PR1, SERPINA7, GPATCH2, ITGA1, OIP5, SMAD6, PTPN3, TFAM, PPP1R3B,
SLC19A1, GMFB, LBH, HMGCL, HLF, GSPT1, HJURP, PROX1, DIABLO, ENTPD5, BDH1, SERPIND1, CAST, PXN, TP53INP1, CNN3, VTN, FOXQ1, ERP29, PAX6, GLUD1, CD83, MAP3K1, RAD54L, FXN,
MR1, RNF19B, CLK4, TRIM22, TLCD1, NUMA1, MID1IP1, ACTR3, CD151, MARCKSL1, NME3, MED13L, SUB1, ARID2, MARS1, SRPK1, PHYH, EPOR, VHL, EGLN1, SLC39A4, LYN, HK1, PLOD2, ACOT2,
DENR, FBXL4, ATPAF1, FRMD8, SLC35G1, STAM2, MOB3B, FAM174A, STS, AKR7A3, CCK, CAPN2, LIG1, COX4I1, BCL2L2, MYLIP, GABBR2, FOXA1, BCAR1, JPT1, PLAA, PTBP1, CDK5R1, TNFSF4, RDH11,
UBE2N, MTHFD1L, DDT, RIDA, DTYMK, CEP128, SSH2, MGARP, HPDL, TMEM163, RGS17, CSPG4, EPN2, PBX2, RUVBL1, GABPA, RAB23, MNS1, SEMA6A, DNAJC9, COX7A2, IRF2, SPRY1, PTHLH, CYP8B1,
GSTM5, ADIPOR2, KRT10, DGAT1, MDH1, CD24, DNAJB6, PHEX, TNFAIP8, PRMT1, ZBTB16, MTF1, ABL1, TMEM107, EYA2, TMEM39A, SMURF1, RAB21, SEPTIN8, SEPTIN6, GPR88, SLC2A6, RIF1, TMEM37, SIAH2,
NANOG, DAPK3, ATP5F1E, SCGB1A1, TRIB2, PLP2, HEPH, TJP2, SDCBP, ALS2, ARHGEF7, SEPHS2, IL15, FHL2, ANPEP, PDGFRA, CHRM2, SLC2A4, PPP1R1B, FKBP11, KIFC1, PTGIS, PLSCR1, CCL22, ATP1A2,
MITF, RPS19, PDK3, PLCD1, FERMT2, ZMIZ1, MALT1, SRRM2, PRP4K, SCLY, PDIA5, SACK1D, SRI, DTX4, RLIM, OLR1, ALDH1A2, SDC2, PFN2, HNRNPA3, MMD, RBM39, PLPP1, VAT1, NCAPD2,
EIF4B, GBP1, FGA, SLC10A1, BTG3, MTUS1, TST, TRAF2, HERC6, TLCD3A, DPY19L1, SHPRH, YWHAZ, SLC1A5, EPG5, CBX6, SMIM3, MED10, SART1, LRRC8D, ZDHHC14, BBS2, INHBE, UGT2B17, HPGD,
DSCC1, BPTF, PALS2, SFXN4, TENT5C, BCKDHB, FAM117B, FANCG, EMP2, HDAC3, TRAP1, PLCB4, CCS, SLC16A6, CANX, IL6ST, FGFR3, FKBP1A, FAT1, TRADD, SPAG5, TMEM97, PNPLA6, PSMB6, SERPINB9,
RIPK2, LGMN, SDS, IFIH1, RHOU, BMP1, OPRL1, DICER1, NF1, PCM1, TOMM40, UROD, TDRD7, RBM14, PTER, LACTB2, FAM162A, DAD1, TEAD4, EBPL, AP3M2, RAB3IL1, ARHGEF6, UCHL3, MCOLN2,
SAXO6, C1QTNF5, PRKAA1, MYD88, NRF1, RBL2, HYLS1, PIF1, HMGN5, ISCU, BRMS1L, CCDC93, ARHGAP19, XPC, WARS1, SNAI2, GATA2, ELOVL5, PLD2, DSC2, NASP, RPA2, EPS8, SPRR1A, ARPC1B,
CYP2F1, DUSP8, BGLAP, ITGA6, TYMP, PIR, KLF2, DMD, ALDH6A1, PRC1, PRDX3, RBP4, ACOT1, LPCAT1, RSRC2, TUBA1C, MAN2A1, ITPKA, CDC27, ZFAND5, MSI2, PARP14, ABCF2, TIMM17A, PTPRN,
IFRD2, APEX1, AKR1C2, PSMB1, CYP27B1, PLAGL1, CES3, PTPRF, APCS, PLCD4, OAZ2, EFHC1, PURB, JMY, PRKX, TCEAL8, ASB13, AKAP10, TANC1, BBS9, ANKRA2, PANK3, GATM, ACP5, CORO1A,
ALOX12, SRSF5, TBL1XR1, CASP10, SLC22A8, CHUK, ELN, HMGA2, TSC2, PRSS23, ADH4, ADAM19, ENTPD1, HDAC6, CDC14B, SPAG9, TUBG1, CHD2, DTNA, NDUFA3, H2BC5, H2BC4, LBR, SNRK, TSPAN7,
TP63, SST, PWP2, TSLIG3A, SNRNP200, MIR150, TUT4, CNTLN, DTWD1, FITM2, CHML, CCNB1IP1, ARMC10, BUD31, NSMCE4A, QSOX1, MT1H, SLC5A3, CHPT1, CSNK2A2, PSMC3, IFITM3, ADAM17, AHRR, ABCB4,
MAPKAPK2, TMSB10, SLC39A8, BACE1, GNAI1, TUBB2A, ADD3, PHACTR2, SLC66A3, MXRA8, SSR2, MOXD1, PGM2, COXFA4, HEXIM1, PARP9, ZSWIM6, SULT2A1, SERPINB8, FANCC, ANK2, STEAP1, TSHZ1, TAX1BP3, LGR4,
IFI6, SARS1, DYNC1H1, FAM107A, TNFRSF10A, SERPINA1, STOM, HNMT, SERINC3, PYCARD, FLCN, FLNB, ETV5, MBL2, HEY1, SUCLG1, HSD17B7, IL23A, CYP27A1, PAH, NAP1L1, CYP11B1, ID4, LAMB1, AZIN1,
GRB14, RRAS2, MRE11, CCT5, CCL1, KLHL12, ZNF652, SYF2, RABGAP1, SEC22A, P4HTM, RABEP1, VPS33B, NDUFB10, PDS5B, CPEB4, ABLIM3, EAF2, PSMD13, YBX3, PLAC8, HERC5, CSTA, AVPI1, PCF11,
RALA, NRXN3, INA, SIRT2, ACIN1, LDHD, TARS1, COX7B, ARF6, PI4K2B, BAZ2B, FRY, PLEKHA2, YAP1, MINDY3, PRMT2IP, LENG8, BMP6, KCNN2, MT1F, PALLD, METAP2, VDAC2, KCNH2, PDPN,
COX6A1, DLL1, UBQLN1, PSMA7, TMEM158, ASCL1, FLOT1, NCEH1, ITGB3BP, S100A1, TIPIN, PDLIM2, XAF1, ATP6V1B2, GABARAPL1, C2, HIVEP2, RBMS1, LPIN2, NUDC, TNKS2, C8A, PTRH1, WDR46, EIF4E2,
RNF145, STAG1, CPAP, CCT8, MBNL3, PEX2, ARL5A, SIVA1, ABR, APH1B, KBTBD6, SPHK1, LCP1, H3-4, CNN1, KMT2A, PPP1R10, GLA, PTN, ZBTB20, BLM, BGN, FAM76B, RPAIN, ITSN2,
WDR47, SCFD2, TCIM, SCAPER, HINT3, RPL6, S100A11, SOCS1, IL2RA, NEIL3, PLXNA2, DNAJA4, NDUFA7, ATXN3, IMPA1, PRKCI, RRBP1, PCSK5, SPDL1, PVALB, ATP6V1A, GAS1, C9, CSF1R, HAGH,
MMAB, BLVRA, ATL2, UBR2, GALNT7, PPP5C, GALT, RBM33, CD2BP2, NAA15, PATJ, PPP2R5E, USP6NL, FAM50A, CAMKMT, SLC7A6OS, GET3, RWDD4, EXOG, ACADSB, UBE2D2, SLC7A8, CMPK2, TIMM10B, SPTLC2,
DDX21, WWTR1, CYLD, SQOR, DDX3X, PSPH, PSMB2, TPD52L1, MAT1A, AS3MT, PTPN6, VCP, SSTR2, CYB5R3, RASL11A, WDFY1, ZC3H8, REM2, SUSD3, TSGA10, ATP6V1H, PLEKHO2, PTP4A2, TOR1AIP1, FASTKD2,
SNHG32, CTRB1, RNASET2, ACVR1, SAMHD1, DLG5, PIK3R2, PPP1R3C, KIF14, GPRC5B, FARS2, UPP1, ETV6, CIT, REL, CUL4A, ECT2, AGTR1, RPS12, CYP3A7, MKLN1, YWHAB, CHKA, RACK1, JUP,
GNAQ, ESPL1, FMO2, EEF1A2, NFYB, NOP56, TCN2, ENPP3, TLR7, ORC1, SAA2, PPM1B, RRS1, CHRNA4, CDO1, MYH6, VCAN, GLO1, DRD4, FHIT, PDE4DIP, CCN5, H1-0, P2RY2, C8B,
P2RX4, LTA4H, GRINA, NSUN6, SULF1, FZD4, PABPC1L, EIF2S2, NISCH, FBXW2, CCT6A, PSIP1, GFRA2, SLCO3A1, PLEKHG1, PTPRO, AMZ2, SRGAP1, IQGAP1, CHST3, NDEL1, TMX4, EIF3I, MLF2, TRAM2,
CFL2, NARF, DYNC2I2, LRP10, CEMIP2, SF3B4, MTCH2, SRSF11, CLYBL, THNSL2, POLE3, ATP5PF, DNAJB2, UQCRH, PDE10A, MMP15, CLN8, TENM3, RPLP1, STK17A, MLLT3, SERTAD2, CDK9, RIPK4, DLEU2,
FEN1, SDHA, PKLR, ITGA4, YWHAG, NFATC1, TNFRSF21, GRB10, NQO2, USP2, SDC1, OPRD1, PLOD3, RGCC, ADAM8, ADAM9, ADCY7, DFFB, ERCC6L, DPYSL4, NME4, TACSTD2, FMO1, PDXK, ORM2,
GTSE1, IL13RA1, LAMP2, PSMC4, AKR1D1, CDC37, CHST15, SH3GLB1, SYNPO, UBFD1, PAFAH1B3, CELSR2, UQCRB, ETF1, TCF7, GMPPB, PLXNB2, EML2, DUSP16, EHD4, CELF1, BNIP2, CLIP4, ADRB1, MT-ND6,
NFYC, ASH1L, TULP3, MDN1, GABARAP, INTU, CLNS1A, MTMR7, CGNL1, NLN, CAVIN3, PAPPA, MFAP4, RAD23A, KRAS, PROS1, ALOX5AP, LBP, PSMB3, DCLK1, GUCY1B1, LUM, CPS1, NPPA, DPH2,
RAB22A, FAM117A, MLKL, RP9, BTF3L4, U2SURP, PPP2R3C, CC2D2A, SLC16A14, NGRN, SEMA4F, CXCL9, G3BP1, USP9X, CTSZ, EPHA4, SPRED2, PSMD6, REV3L, KPNA4, TRIM28, PPFIBP1, REEP5, ELK3, TIAM1,
UQCRFS1, EPS8L2, SRPRA, CLDN11, KLK3, GNAS, FOXM1, DHRS3, TUBA1B, ALDH3B1, ASL, LGALS8, CRK, MTHFD1, IGF2R, CALB1, TFDP1, ADORA2B, MYH7, DNA2, NANS, SPATS2L, WDR72, MYL12A, ACAD11,
SIAE, NDUFB4, SUMF1, URB2, ASCC3, RBM4, DET1, SLC25A45, SMARCA1, ARID4A, IL27RA, ANO3, GNMT, IFT46, DPH6, TBL2, SLC22A6, HPX, MCAM, PSMA4, FABP2, CSK, SKA1, FAM111A, DNAJC10,
RGS19, PIK3C2A, JMJD1C, CLEC2D, POLR1B, COX15, IFI44L, DEPDC1B, ENAH, ZC3HAV1, CDV3, ITGA3, ACSS2, TNFRSF25, ADH5, MEF2A, SOX11, ZEB2, RDX, CADM1, PTH1R, SLC12A2, PTCH1, PLTP, CYP26B1,
NCAPG, PPARGC1B, MLH1, ANGPT1, ANKMY2, KDM7A, LYSMD3, DAZAP1, SASS6, SCLT1, FXYD7, CYBRD1, MFSD6, COA7, HEATR3, ZRANB3, MAPKAP1, ORC2, LSM10, PUS10, CHRM3, HMMR, WWOX, ACADS, TPM2,
UQCRC1, POU2F1, PGLS, MCCC1, CSRNP2, PHF1, TDP1, RBCK1, CNKSR3, GNG4, GOLT1B, TAF1, FUT4, SPIN4, NFX1, ARHGEF28, CDK13, SH3RF1, IARS1, MOV10, CCDC88A, GRHL1, SCARA3, SAC3D1, POLR2F,
GNPDA1, BLCAP, SYT1, SLC31A2, NFATC4, EFHD2, BAIAP2L1, EBF1, SEC31A, STAG2, PRDM2, SYNGR1, G2E3, MATR3, CKS1B, CDC25B, TALDO1, NR0B2, RGS1, PLA1A, CCNC, CLCN3, TIMELESS, LASP1, CYP11B2,
MBNL2, CACNA1G, APLP2, GSTZ1, CYP2A6, STAT6, COL5A1, FGFR4, IP6K2, EXT1, MAPKAPK3, F11, IL13RA2, ALDH1L2, CENPN, CENPM, HEXA, HES5, CXXC5, NCALD, HIBCH, SRF, TFF2, INSM1, P2RX5,
RAB5B, AP3M1, CLK3, PBXIP1, IPO7, STARD13, LAT2, CCDC86, SPR, RNF6, CPSF6, MAD1L1, BIRC6, ALPK2, CEP290, ABHD11, DOK4, EFNB3, CXADR, INHA, SHMT2, UBB, FBN2, ATF1, ENPEP,
MYH9, TSR1, MAGEE1, BRWD3, MKRN1, APOL1, CPTP, ABCA2, GMFG, LUC7L2, TRIM35, PYCR3, POLR2L, TRIP11, PIM2, CCHCR1, VWA5A, AXL, DBH, TPX2, UCP3, PPP2CA, FMO3, ZFAS1, USP37,
KANSL2, TRPA1, SERPINB1, MRPL12, DNAJC12, BDH2, BTF3, XPO1, RAB20, ZSCAN26, B3GLCT, KLF12, RALGDS, TINF2, CXCL16, FRMD4A, TNNI3, TFPI, IFNGR1, DCK, EMP3, ARL6IP5, ART4, ADCY3, ABCB9,
CPA2, HNRNPC, ME2, FNIP1, ARPC4, POU3F1, DDX39B, AKTIP, SLC25A23, WWC1, NKTR, TOR1A, CXCL6, IFT25, ATP6V0E2, C1QTNF4, LRR1, PHTF2, EMILIN2, CAPN6, COL6A1, PPP1R12A, MYBL2, DAG1, KYAT1,
SLK, RAD51C, S100A13, ENDOG, RUNX1T1, CPD, SLC27A5, SULT1C2, PSMA5, CASK, AMACR, POLE, TRAF5, SPON1, ATP5MC3, DPYSL2, MRC1, BSG, ANKRD10, ATXN1, TP73, NEXN, MYBL1, CRYM, HINT1,
CHORDC1, GDA, PTPRE, SLC25A10, MYOF, MTSS1, BBX, TNIK, DAP3, HNRNPL, CDKN2AIP, HSD17B8, POLR3H, RNF115, RRP7A, BRD1, LRRC47, ANKRD13C, HECW2, PDGFB, IGDCC4, MYO9A, SENP7, CYSTM1, TUB
